Organism: Mus musculus
Source: miEAA, miRWalk GO mature

microRNAs (16):
mmu-miR-7b-5p, mmu-miR-324-3p, mmu-miR-340-5p, mmu-miR-200b-3p, mmu-miR-301b-3p, mmu-miR-136-5p, mmu-miR-541-5p, mmu-miR-149-5p, mmu-miR-24-3p, mmu-miR-19b-3p, mmu-miR-9-5p, mmu-miR-15a-5p, mmu-miR-190a-5p, mmu-miR-181a-5p, mmu-miR-223-3p, mmu-miR-124-3p

microRNA set: GO0000151 ubiquitin ligase complex
